negative regulation of macrophage fusion (GO:0034240)
Mus musculus, miEAA, GO Annotations indirect mature

microRNAs (20):
- mmu-miR-297b-3p
- mmu-miR-466n-3p
- mmu-miR-466d-3p
- mmu-miR-466a-3p
- mmu-miR-1195
- mmu-miR-3089-5p
- mmu-miR-351-5p
- mmu-miR-709
- mmu-miR-146a-5p
- mmu-miR-3102-3p
- mmu-miR-669m-3p
- mmu-miR-125b-5p
- mmu-miR-669f-3p
- mmu-miR-466e-3p
- mmu-miR-23a-3p
- mmu-miR-19b-3p
- mmu-miR-467g
- mmu-miR-125a-5p
- mmu-miR-3082-3p
- mmu-miR-875-5p
